# OAW28

Organism: Homo sapiens
Source: Harmonizome dataset CCLE Cell Line Gene Expression Profiles
Set type: cell line
Association: gene-cell line associations by differential expression of gene across cell lines
Measurement: gene expression by microarray

High expression (348):
DKK2, DIRAS2, ERP27, ZBTB34, STRAP, LINC00458, LMO3, TAC1, MEOX1, AEBP2, ODAD3, SLC35D1, CDH6, LOC100129098, TMTC1, PDCL, DRC10, SMIM19, NSUN7, DMRT3, ABCD4, HIF3A, MYO1C, SP8, GK5,
SLC34A2, AVPR2, CYP1A2, GLIS3-AS1, CLDN10, GPR20, CPM, NPAS3, RAB11FIP4, DERA, CRK, PPP6C, KCTD1, PPFIBP1, PTGR2, FBXW2, CCL28, FBN3, PXMP4, YY1, LPP-AS2, AKAP6, CDKL5, KIF3B, TASOR2,
VTCN1, DYRK2, COMMD2, POFUT1, IRF2BPL, LOC100507630, NECAB3, HMGN3, BBOX1, TRPM8, RALGPS1, RABGAP1, SOX17, ASXL1, RESF1, CPAMD8, GGPS1, LRP1B, EPS8, ADAMTS18, HMGA2, FUBP3, ZNF423, LRRN2, EFNA2,
SCARA3, KAT6A, NOTCH3, PRB1, KHDRBS2, LOC388882, OSBP2, SLC2A12, SPMIP8, TEX101, PRKCI, SHROOM3, LOC151121, ADAMTS15, CALY, LOC100506851, FNDC7, KLHL1, CERS4, VDAC3, CLDN6, MORN3, PHACTR2, TBL1XR1, TMEM184B,
PHYH, CELSR2, EMX2, CHMP5, PRIMA1, GAPVD1, AHDC1, ZBTB3, HIVEP1, SLC38A9, IQCN, SMU1, LOC100506368, GRHL2, TNNI3, SPON1, CYP4X1, WDR31, PYY2, RNF170, BOC, TAC3, SMC1B, RBMXL1, CDH18,
RBMY3AP, CIPC, CPEB3, EDA, KLHL24, DENND1A, ZFHX4, LOC100133461, ZIC2, BRAF, PPP4R3C, TRIM17, MAP1LC3C, WFDC2, CYP2W1, NCKAP1, DEK, INPP5K, TRIM8, BASP1-AS1, USP46, USP51, TOMM20, PHYHD1, SCN2B,
RAB14, PDZD2, NIBAN2, E2F1, ETFBKMT, GLDC, CSPG5, CAAP1, PACS2, DPEP3, TXNDC2, HOXB-AS3, AFAP1L2, TMPO, TRAV8-1, NUP54, SNX14, TNP1, NPC2, PSMD5, FADS1, NMUR1, AWAT1, TM7SF2, MARCHF7,
RNLS, ERGIC2, SPAG8, PELI1, IRF2BP2, ZHX2, OBSL1, LOC100506271, RAB11FIP2, SLIT2, ZNF618, PPP1R3F, EMX2OS, NEXMIF, CDIPT, ABLIM1, NDUFB1, GOLT1B, CILP, EAPP, KRT24, SFTPD, CHST6, COL26A1, CYP4F8,
AQP5, PELI2, ARRDC3, IDI2, TNXB, PTPRM, MAGEE2, VPS4B, AGO3, C6orf118, DICER1-AS1, SIX1, TOR2A, ATXN3, JRKL, ADGRL2, RNF168, TCN2, STK35, NUDT15, FNTA, EP300, STXBP6, PHF2P1, FBXL3,
GOLGA7, ECRG4, HMGCLL1, MYADML2, HMG20A, MYOT, SUDS3, SPRY1, MFN1, LOC284632, FGFR1OP2, HSP90AA1, CPSF2, MSANTD1, SLC6A12, SLC8A1, DNAJC3-DT, AGO1, IFT70A, CHRND, LINC00472, TNNC1, SORT1, BAG5, OCEL1,
TPCN1, ADCY2, WBP2NL, CNTFR, SLC35F5, WFDC10A, PACSIN1, ATP6V1B1, KLHL14, ITGB8, TBCCD1, DVL3, H1-1, WWTR1-AS1, PGS1, TSPEAR-AS2, FAAH2, IPMK, HECTD1, PLAGL2, MT1X, SLC20A2, CARMIL3, KSR1, PF4V1,
METTL6, SCAI, PPP4R3A, RPL5, HPR, GLIS2, SERTM1, CCDC85C, SLC14A2, GREP1, FAM238C, NUP153, YEATS4, NAALADL2, CLIC6, ADPRS, PCMTD2, SPACA3, XPOT, C1orf210, THADA, SPEM2, C1QC, LOC100505920, RERG,
PUM1, CD47, PWWP2B, KRAS, C18orf54, GARNL3, POLB, IL2, FOLR1, KCNQ1OT1, TLCD2, CTSV, GPC4, PEBP1, BKGD, VASN, PYROXD1, RAB6B, HOOK3, SLC39A4, POU3F4, LCN12, CDKN1C, ALX3, MUC15,
CRACDL, MRPS15, LRRC3, ID1, CCDC117, CD160, GPR137C, HAO2, ZFTA, MISO1, RAB5B, ZNF512B, GOLPH3, HM13, PRSS12, SUMF1, DSPP, CCDC89, FBXO11, LMOD2, FYB2, CRY1, IER3IP1

Low expression (531):
VPS33B, IMP3, CSTF1, PIN4, ZNF18, PRMT2, RAE1, C1orf162, ABCA13, AKAP10, LINC00324, GPR135, DMXL1, BTF3P11, POC5, MAP2K4, WFIKKN1, NECAP1, ELAC2, RTF2, PSMC2, KRT222, SLC39A3, BYSL, MAP2K3,
AP3B1, ZFAS1, VARS1, TENT2, TARS3, PLEKHJ1, CLPP, KLHL17, CAMTA2, TBC1D25, ACKR1, CHCHD2, LOC100505776, LINC00550, DNAJC2, PTPN9, HSD17B4, MRPS17, NAMPT, GARIN3, GTF2F1, DIP2A, TNFAIP8, RNF126, CCT6A,
IRAK1, B3GNT6, RABGEF1, MPP3, DHX33, ADPRM, ADAM32, SLC1A6, FBXO31, CYP11B2, MPDU1, ETAA1, MDH2, TMEM11, MYOZ2, BCL7B, TBC1D2B, DHRSX, TAF9, AFM, ORC5, ZBTB17, BTF3, ITPRID1, E2F4,
DDX56, MTREX, PPWD1, CMKLR2, ELMOD3, G6PD, JAKMIP2, RGS18, ZZEF1, MYPN, RDH12, CYP2C8, MBD3, CEP120, MYL7, DCDC2B, SNU13, USP22, DHRS7B, PIAS4, PSMA4, FBXO22, OGDH, EPB41L3, HRH3,
RHBDD2, NSUN5P1, LGI2, HOTTIP, POLK, MAPRE2, UNC45A, FASTKD4, LOC100507391, VN1R5, RRP12, TMEM222, TP53RK, HINT1, ZNF335, RPS21, CFAP92, MRPS11, RGS1, APBB3, LHB, TRIM27, DNAH12, NIFK, DEFB124,
CST4, RINT1, NLN, CTC1, KCNIP3, ERCC6L, DDX31, KEL, MRPL32, SPACA7, DAGLB, MIER2, PRPF8, QTRT1, MICOS13, PI16, SCAMP1, ZC3H12D, SPART-AS1, SLN, MTG2, UQCR11, BRSK1, TNIP3, STXBP4,
WDFY2, LOC400654, FAM216B, SLC12A5, VN1R2, PPCDC, PPP1R9B, MRAP, FRYL, POLG, OGFR, KCNB1, CLK3, MYL2, FAM219B, TSLIG3C, ACAD8, MEIS3, WNT10B, NLE1, IMP4, OR1G1, HNRNPCL1, EOLA2, TTC29,
PRR22, NDUFS4, RXFP1, SGTA, SCAMP2, PRAMEF11, NKAPL, RIBC1, FAS-AS1, WDR73, DMTF1, EIF2B4, ZRSR2, NFKB1, LINS1, GLA, IFFO2, OGFRL1, LOC149373, LSM7, TRPM6, KGD4, SMYD4, ZNF277, ATP6V1F,
CLHC1, FKSG29, RANBP3, CDK7, LOC100506827, GOLGA6L2, HARS1, SRM, SCO1, NIPAL2, FLRT1, INTS12, FMOD, CTNNBL1, NFKBIL1, CPEB2, RNF113A, RRP1, NAT9, UBE2J2, NEDD4, ADAM15, CAPN6, NFIC, METTL8,
POP1, MC5R, VPS53, NDEL1, SMG9, TRIM23, SEC61G, RAD51D, BCORP1, GRPEL1, MLLT1, GAR1, RAD17, COG1, VPS18, EEF2, RYR3, PRKN, CD300LF, BUD23, TPRA1, IGKV4-1, SLC13A1, CASP3, FNDC8,
PRPS1, GNAT1, HELQ, PCBP1-AS1, ZNF333, PIP, TXNDC17, DNAH1, PPP1R35, ST8SIA2, ELP5, AP1M1, HMX1, PPP2R1B, LOC100506974, CLDN8, NT5C, DCAF13, TRIM4, GEMIN4, DGCR11, PPIL2, SGTB, GIT2, PANK4,
TWF2, CDH16, LOC100505658, ZSCAN4, TLR2, RAPGEF6, MGAT5B, PCIF1, MRM3, RP9P, DESI1, DTWD1, FXR2, DDX1, FNDC9, TYW1, GAL3ST3, PUS7L, ATP8B4, MCOLN1, CYP19A1, PTRH2, SNTG1, ACD, RTL3,
CACTIN, HARS2, MPV17, CWC25, LOC401176, NDP, OR10C1, ACTL9, COLEC10, MAFG-AS1, HCAR1, TMEM259, TNFRSF17, KTI12, NEURL4, DAP3, ELK1, CYB5D1, METTL21C, THOP1, LRRC46, SAP30, ANKFY1, HPX, OR51M1,
RBMX2, POLR1H, MAPKBP1, NOP2, C1QBP, KIR3DL1, SPTBN5, TAGAP, TAMM41, FRMD8P1, PLA2G2D, ZMAT5, CAMP, IDH3A, LOC643923, STX10, PCDH8, SNX17, TMEM151A, CCRL2, VPS26B, HSP90AB1, PCYT1A, FLAD1, URGCP,
UBL7, POLR1C, SLC25A35, TAFAZZIN, TEPSIN, SYMPK, CAGE1, SPAG7, TSIX, TGFB3, BDKRB1, CCDC32, CACNB2, WFDC6, DNAJC11, CDK15, LTA, EFTUD2, PRR7, MAP2K2, SLC2A4, ADGRB3, CLIC1, DCTD, SMIM15,
NRBP1, LINC02877, ANO7, GLUD2, DDX19A, ADAMTS6, AKR7A3, UFC1, C2orf81, SKIC8, TRMT2A, MSH4, ABHD14B, CFAP45, KLF16, DNAJC30, ANKS3, CEBPZ, GRIK3, SMIM29, COPZ1, YWHAG, INKA2, PLK3, TTTY12,
LUC7L, SLAIN2, SERPINA10, MYBPC2, KDM6B, PRPF3, BEST2, KRTAP3-3, WFDC1, TOP3B, SFTPB, CADPS, MADD, SND1-IT1, XPO5, CRADD, TMEM235, SAP30BP, MRC2, GPR108, ITGB1BP2, LTAP1, TNFSF12, TGFBRAP1, CSGALNACT2,
NEFM, ART4, CASP9, SLC12A9, ZBTB9, PFN1, ZKSCAN3, DERL2, SREK1IP1, HORMAD1, MED31, VSIG1, LOC100507156, RRP8, FARSA, NLGN2, PFDN2, ZNF480, PLEKHM2, HEXD, MRPL38, OAZ1, ACSL6, MYCT1, FANK1,
TACR3, GRWD1, GLRX2, SRFBP1, SH2D1B, VSTM2L, EMD, YJU2, ADAM11, ENAM, TOMM34, NELFCD, NPM3, SH3BP1, LPIN3, EFHD2, TRIM58, GPRC6A, TLE5, CRCP, LOC100507194, ALKBH4, INO80, SLC5A6, TMC7,
LYRM7, CPA4, ADAMTS9, AP2B1, UTP15, SRA1, ZNF586, STAG3L4, LYPLA2, CIMAP1B, LUZP2, DPP9, VENTXP1, SLC2A2, INTS15, HMOX2, PITPNC1, TMEM132C, POLDIP2, CSTB, SUPT6H, C2, MZT2A, PYDC1, ESPNL,
EGR3, BIN3, SRC, ARHGAP27P1, GSC, YAF2, IL13RA2, CDC42SE2, LRRC41, SNHG14, RAP1GDS1, WRAP53, ERCC8, POLR1G, ANP32D, LGI3, LINC00163, POLR2E, LINC00308, CYP4F2, DNAJC27, SMG6, CACNG4, CLDN11, BCAN,
NPAP1, TRAPPC4, KLHL11, HEATR6, EXOC3L4, DLG2
